positive regulation of Wnt protein secretion
Homo sapiens, Gene Ontology annotations

Any process that activates or increases the frequency, rate or extent of the controlled release of a Wnt protein from a cell.

Identifier: GO:0061357
Parent terms: is a positive regulation of cell communication; is a positive regulation of signaling; is a positive regulation of protein secretion; is a regulation of Wnt protein secretion
Regulates: positively regulates Wnt protein secretion
Aspect: biological process
Evidence codes: IBA biological aspect of ancestor; IEA electronic annotation; IMP mutant phenotype; ISS sequence or structural similarity

Genes annotated directly (4):
- PTPN23 (protein tyrosine phosphatase non-receptor type 23): involved in, IMP PMID:24821423
- TMEM181 (transmembrane protein 181): involved in, IBA
- VPS35 (VPS35 retromer complex component): involved in, IEA
- WLS (Wnt ligand secretion mediator): involved in, IMP (has input WNT3A) PMID:16678095; ISS (part of positive regulation of Wnt signaling pathway) PMID:16678096
